Organism: Mus musculus
Source: miEAA, GO Annotations indirect mature

microRNAs (15):
mmu-miR-138-5p, mmu-miR-17-5p, mmu-miR-19b-3p, mmu-miR-1b-5p, mmu-miR-210-5p, mmu-miR-221-3p, mmu-miR-26a-5p, mmu-miR-301b-3p, mmu-miR-377-3p, mmu-miR-425-5p, mmu-miR-451a, mmu-miR-466f-3p, mmu-miR-466m-3p, mmu-miR-466o-3p, mmu-miR-758-3p

microRNA set: intrinsic apoptotic signaling pathway in response to hypoxia (GO:1990144)
